# Acetazolamide

Organism: Homo sapiens
Source: Harmonizome dataset HMDB Metabolites of Enzymes
Set type: metabolite
Association: protein-metabolite associations by manual literature curation
Measurement: association by literature curation

A thiadiazole that has formula C4H6N4O3S2. (Chemical Entities of Biological Interest Ontology, CHEBI_27690)

Genes (9):
AQP1, CA1, CA14, CA2, CA3, CA4, CA7, CYP3A4, SLC22A6

Link: http://www.hmdb.ca/metabolites/HMDB14957
